Eosinophilic enteropathy
Homo sapiens, Enrichr library Rare Diseases AutoRIF ARCHS4 Predictions

Set type: genes associated with a disease
Resource: https://amp.pharm.mssm.edu/geneshot/

Genes (200):
TLR2, C1QC, IFNGR2, SOCS3, RASL11A, IRAK2, LACTB, APOL6, SQOR, CREG1, SLAMF7, IL15RA, ADAMDEC1, PIM3, LAP3, FCGRT, GPR137B, ANPEP, APOL2, MTF1, STAT2, VAV1, TSPAN33, IFIT3, SUSD6,
STAB1, CSF1R, SHFL, ISG20, LILRB5, EHD1, SERPINB2, PILRA, MX2, TRAF1, CMPK2, GPR132, APOL3, BATF2, MVP, CD83, LGALS9, RAB7B, SPSB1, NFKBIE, ZNFX1, NINJ1, P2RX4, HLA-DRB1, IER3,
RSAD2, CXCL2, PARP12, PFKFB3, CXCL3, TNFSF10, STAT5A, STX11, CSF3, EPSTI1, SLC7A7, SOD2, IFI35, SIGLEC9, TICAM1, MMP9, HCK, XXBAC-BPG116M5.17, ADGRE2, MAN2B1, CCL3L3, PTGIR, BCL2A1, CTSB, NPC2,
PLAUR, SECTM1, MGAT1, VDR, CCRL2, PIK3R5, CXCL1, TYROBP, LILRA3, CCL15-CCL14, IL1B, NFKB2, TNFAIP8, C3AR1, LILRB2, GBP1, GBP4, FFAR3, RNF19B, GBP2, TNFRSF14, GCH1, METRNL, IL27, LCP2,
VSIG4, CCL2, ICAM1, GRAMD1A, PLEKHO1, CD40, TNFSF9, SOCS1, TAP1, OSCAR, SLAMF1, IL6, MSC, EMILIN2, ADORA2A, FOLR2, SGPP2, PTGS2, TNFAIP2, ARHGAP31, TNIP1, SRC, LILRB4, IFIH1, MMP19,
OAS2, AMPD3, BCL3, FCER1G, CEBPB, FTL, TOM1, CD4, NIPAL4, LGMN, IFI30, CCL3, SLC2A6, P2RX7, COXFA4L3, NPL, ACOD1, ADA2, NR1H3, ADPRH, HELZ2, TNIP3, LITAF, MAPK13, DRAM1,
CTSH, OASL, CXCL16, KMO, SLC15A3, CD163, IL1RN, RHOG, IL10, DTX3L, FCAMR, HLA-A, TNF, OAS1, RASSF4, CD80, SBNO2, MOB3C, NEURL3, CD14, CASP5, RNASE1, TNFRSF1B, TYMP, DHX58,
CTSZ, IRF1, C1QA, CCR5, GPR84, SIGLEC1, SLC43A2, IRF5, ZC3H12A, GRN, CD68, FLVCR2, CD86, IL10RA, IRF9, TMEM106A, DUSP5, UNC93B1, SPHK1, LILRB1, PML, SIRPA, NFKB1, CD274, RELB
